TRAPPC10
Homo sapiens, miEAA, miRTarBase mature

microRNAs (66):
hsa-miR-20b-5p hsa-miR-6870-5p hsa-miR-4713-5p hsa-miR-760 hsa-miR-532-3p hsa-miR-4500 hsa-miR-6133 hsa-miR-7111-5p hsa-miR-6794-5p hsa-miR-5088-5p hsa-miR-6127 hsa-miR-98-5p hsa-miR-1249-5p hsa-miR-4716-3p hsa-miR-4756-5p hsa-miR-4753-3p hsa-miR-1321 hsa-miR-1233-5p hsa-miR-4682 hsa-miR-503-5p hsa-miR-150-5p hsa-miR-6797-5p hsa-miR-4468 hsa-miR-2116-3p hsa-miR-4728-5p
hsa-miR-186-5p hsa-miR-4653-5p hsa-miR-4278 hsa-let-7c-5p hsa-miR-3921 hsa-miR-4723-5p hsa-miR-106b-5p hsa-miR-20a-5p hsa-miR-6785-5p hsa-let-7e-5p hsa-miR-4458 hsa-let-7d-5p hsa-miR-4685-5p hsa-miR-4762-5p hsa-miR-6825-5p hsa-miR-4510 hsa-miR-6883-5p hsa-miR-6837-5p hsa-miR-1294 hsa-miR-6732-5p hsa-miR-5698 hsa-let-7b-5p hsa-let-7i-5p hsa-let-7a-5p hsa-miR-615-3p
hsa-miR-193b-3p hsa-miR-149-3p hsa-miR-202-3p hsa-miR-519d-3p hsa-miR-4739 hsa-miR-6805-5p hsa-miR-4316 hsa-miR-6130 hsa-miR-18a-3p hsa-let-7f-5p hsa-miR-6129 hsa-let-7g-5p hsa-miR-17-5p hsa-miR-130b-5p hsa-miR-93-5p hsa-miR-330-5p
